Set: early endosome to late endosome transport (GO:0045022)
Species: Drosophila melanogaster
Database: FlyEnrichr library GO Biological Process GeneRIF
Set type: genes linked to the term through PubMed papers that mention both

Genes (19):
- hook (hook)
- serp (serpentine)
- Pi4KIIalpha (Phosphatidylinositol 4-kinase II alpha)
- car (carnation)
- dx (deltex)
- shrb (shrub)
- 192347
- Rab9 (Rab9)
- hh (hedgehog)
- numb (numb)
- Vps8 (Vacuolar protein sorting 8)
- l(2)gd1 (lethal (2) giant discs 1)
- N (Notch)
- spdo (sanpodo)
- Osi21 (Osiris 21)
- Lrrk (Leucine-rich repeat kinase)
- Rab11 (Rab11)
- Vps16A (Vacuolar protein sorting 16A)
- Hrs (Hepatocyte growth factor regulated tyrosine kinase substrate)
